# Stickler syndrome

Organism: Mus musculus
Source: Rat Genome Database disease ontology annotations
Evidence codes: IAGP association of genotype and phenotype; ISO sequence orthology

A syndrome that is characterized by a distinctive facial appearance, eye abnormalities, hearing loss, and joint problems.

Genes annotated directly (10):
- Col11a2 (collagen, type XI, alpha 2): IAGP from MouseDO; ISO from ClinVar PMID:15922184
- Bmp4 (bone morphogenetic protein 4): ISO from ClinVar
- Col9a1 (collagen, type IX, alpha 1): ISO from ClinVar PMID:25741868
- Lrp2 (low density lipoprotein receptor-related protein 2): ISO from ClinVar
- Col11a1 (collagen, type XI, alpha 1): ISO from ClinVar PMID:10486316
- Alms1 (ALMS1, centrosome and basal body associated): ISO from ClinVar PMID:17594715
- Col9a2 (collagen, type IX, alpha 2): ISO from ClinVar PMID:21671392
- Loxhd1 (lipoxygenase homology domains 1): ISO from ClinVar PMID:28492532
- Col2a1 (collagen, type II, alpha 1): ISO from ClinVar PMID:10486316
- Col9a3 (collagen, type IX, alpha 3): ISO from ClinVar PMID:24273071

Further genes annotated to more specific terms (1):
- Col1a1 (collagen, type I, alpha 1)

Identifier: DOID:0080046
Parent terms: is a syndrome; is a connective tissue disease
Child terms with annotated genes: Stickler syndrome 2 (2); Stickler syndrome 1 (1); otospondylomegaepiphyseal dysplasia, autosomal dominant (2); Stickler Syndrome, Type VI (1); Stickler Syndrome, Type IV (1); Stickler Syndrome, Type V (1); Marshall/Stickler Syndrome (1); Stickler Syndrome, Type I, Nonsyndromic Ocular (1)
